Set: PMC3698521-supp Jem.20120812 JEM 20120812 sm.pdf-33-ZNF672 ZNF672
Species: Homo sapiens
Database: Enrichr library Rummagene transcription factors
Study: PMC3698521
Set type: gene sets mined from supplementary tables of open-access papers
Resource: https://rummagene.com/

Genes (31):
SH3BP4, VARS1, CSF1, LCE1C, ABR, ITSN2, DEPDC1B, RWDD2B, OAS1, GOLT1A, TRMU, ANXA9, HMGN3, PTPN6, NUP133, SLC7A1, ITGB5, LCE1E, ELP2, LCE1B, PPM1F, CHDH, GART, EPS15, FDFT1,
C1GALT1, ACBD5, BAK1, CCM2, CNDP2, HSPA1B
